Organism: Candida dubliniensis CD36
Source: Gene Ontology annotations
Aspect: biological process
Evidence codes: IEA electronic annotation

Genes annotated directly (1):
- TOR1 (phosphatidylinositol kinase-related protein kinase): acts upstream of or within, IEA

GO term: positive regulation of nuclear mRNA surveillance of meiosis-specific transcripts
Any process that activates or increases the frequency, rate or extent of degradation of meiosis-specific nuclear transcribed transcripts during vegetative growth, by a mechanism that requires determinant of selective removal (DSR) sequences in the targeted mRNAs and involves a YTH family protein.
Identifier: GO:0120272
Synonyms: positive regulation of nuclear-transcribed mRNA catabolic process, meiosis-specific transcripts
Parent terms: is a positive regulation of mRNA catabolic process; is a regulation of nuclear mRNA surveillance of meiosis-specific transcripts
Regulates: positively regulates nuclear mRNA surveillance of meiosis-specific transcripts
